PMC6770969 F6
Homo sapiens, Enrichr library PFOCR Pathways 2023

Study: PMC6770969
Set type: genes read from a pathway figure of a published paper
Resource: https://pfocr.wikipathways.org/

Genes (9):
- CFTR (CF transmembrane conductance regulator)
- F2 (coagulation factor II, thrombin)
- FAS (Fas cell surface death receptor)
- INS (insulin)
- INS2
- INSR (insulin receptor)
- MTOR (mechanistic target of rapamycin kinase)
- RHEB (Ras homolog, mTORC1 binding)
- TSC2 (TSC complex subunit 2)
